Organism: Xenopus laevis
Source: Alliance of Genome Resources disease annotations
Evidence codes: IEA electronic annotation

Associated genes (2):
- pigb.L (phosphatidylinositol glycan anchor biosynthesis class B L homeolog): implicated via orthology, IEA based on PIGB (Hsa)
- pigb.S (phosphatidylinositol glycan anchor biosynthesis class B S homeolog): implicated via orthology, IEA based on PIGB (Hsa)

Disease: acrofrontofacionasal dysostosis 1
An acrofrontofacionasal dysostosis that is characterized by intellectual disability, short stature, hypertelorism, broad notched nasal tip, cleft lip palate, postaxial camptobrachypolysyndactyly, fibular hypoplasia and anomalies of foot structure.
Identifier: DOID:0060226
Synonyms: acro fronto facio nasal dysostosis; acrofrontofacionasal dysostosis syndrome; AFFN dysostosis; cleft lip-palate with frontonasal dysostosis and postaxial polysyndactyly; polysyndactyly, postaxial, frontonasal dysostosis, and cleft lip-palate; Richieri-Costa-Colletto syndrome
Parent terms: is a acrofrontofacionasal dysostosis
